Organism: Mus musculus (genes given as human orthologs)
Source: Harmonizome dataset MPO Gene-Phenotype Associations
Set type: phenotype
Association: gene-phenotype associations from phenotyping studies of knockout mice
Measurement: association by various assays depending on phenotype

Genes (86):
ACACB, ACSS1, ACTB, ADCY3, AGPAT2, AGRP, AKT1, AKT2, ANKRD11, APOE, ARRDC3, BCAT2, BSCL2, C3, CACNA1B, CAMKK2, CAV1, CAVIN1, CBL, CEBPA, CEBPB, CERS6, CHRM3, CIDEB, CIDEC,
CNR1, CRBN, CRH, CRTC3, DGAT1, DMBX1, DOK1, EIF4EBP1, FABP5, FFAR3, FTO, GATM, GCGR, GNAS, GNG3, HAP1, HTR2C, IKBKE, INPP5K, INPPL1, INS, ITPRID2, KHDRBS1, LEPR, LGALS12,
LIPE, LMNA, LPIN1, MAPK8, MAPK8IP1, MARK2, MCHR1, MSTN, NCOR2, NMUR2, NOS2, PDE10A, PLA2G1B, PLIN1, PLIN2, PMCH, PNRC2, PPARG, PRKAA2, PRKAB1, PRKAR2B, PRLR, PTPN1, RAPGEF3, RLN3,
RPS6KA3, SERTAD2, SIK3, SLC16A1, SLC27A5, SOCS3, TGFB1, TLR2, TNF, TNKS, ZBTB20

Gene set: decreased circulating leptin level
less than the normal blood concentration of the peptide hormone secreted by white adipocytes and believed to regulate food intake and energy balance (Mammalian Phenotype Ontology, MP_0005668)
Link: http://www.informatics.jax.org/searches/Phat.cgi?id=MP:0005668
